Gene set: Face
Species: Homo sapiens
Database: Enrichr library PhenGenI Association 2021
Set type: genes mapped to variants associated with a trait
Resource: https://www.ncbi.nlm.nih.gov/gap/phegeni

Genes (24):
FOXA1, MIPOL1, GAS1, MAFB, PAX3, MIR211, SLC25A21-AS1, HSPE1P1, TRPC6, RPS6P13, C17orf67, RPL15P22, SFRP2, KLF13, RUNX2, PCDH17, GLI3, NOG, SUPT3H, GPC6, DCHS2, LINC01432, RPL31P53, MN1
